Gene set: Aplasia/Hypoplasia of the 4th metacarpal (HP:0010042)
Species: Homo sapiens
Database: Enrichr library Human Phenotype Ontology
Set type: genes associated with a phenotype
Resource: http://www.human-phenotype-ontology.org/

Genes (9):
GLI3 LBR FAT4 SUFU SHOX FLNA PTCH1 DCHS1 PTCH2
